regulation of membrane lipid distribution
Bos taurus, Gene Ontology annotations

Any process that modulates the proportions or spatial arrangement of lipids in a cellular membrane.

Identifier: GO:0097035
Parent terms: is a membrane organization; is a regulation of biological quality
Child terms with annotated genes: lipid translocation (56); regulation of phospholipid translocation (1); regulation of plasma membrane sterol distribution (1)
Aspect: biological process
Evidence codes: IBA biological aspect of ancestor; IEA electronic annotation; ISS sequence or structural similarity

Genes annotated directly (4):
- TLCD2 (TLC domain containing 2): involved in, IBA; IEA
- PRELID1 (PRELI domain containing 1): involved in, IEA; ISS
- GBA2 (glucosylceramidase beta 2): involved in, IEA
- ATP11A (ATPase phospholipid transporting 11A): involved in, IEA

Further genes annotated to more specific terms (56):
PCTPC, TMEM63B, CDC50A, CDC50C, ATP10A, CDC50B, ATP9A, LOC112441535, ATG9A, ANO4, LOC516849, XKR4, PLSCR4, ATG9B, ATP8A1, ABCB1, MFSD2A, XKR8, XKR6, PITPNB, ATP8B2, PTCH1, ATP10D, PITPNA, ATP8B4,
VDAC2, XKR7, SERINC3, ATP9B, PITPNM1, ANO3, ATP8B3, ARV1, PLSCR1, CLPTM1L, RFT1, SLC66A2, SERINC2, ABCA2, ABCB4, ATP8B1, PLSCR5, ABCG1, ABCA7, LOC536660, PLSCR2, VMP1, ATP8A2, ABCA4, ATP11B,
ATP10B, TRPC5, ATP11C, ABCA1, ABCA3, PLSCR3
